Organism: Homo sapiens
Source: ChEA3 tissue library, colon
Content: genes co-expressed with the factor in samples of this tissue

Co-expressed genes (300):
SHPRH, SMAD2, N4BP2L2, INTS6, EYS, RP11-124L9.2, DDHD1, PIAS2, AGO3, MDM4, PIK3C3, MPV17L, TBC1D32, PPIP5K2, RICTOR, FRK, MMS22L, ICE2, TEX9, TYW5, KCNB1, ZNF519, MIPOL1, CCDC125, ORC4,
ODF2L, RPAP2, ZNF788P, ZNF562, ATM, CCDC171, RP11-646I6.3, ASB3, TMEM212, SFT2D2, PUS7L, POU5F2, AL023806.1, CYSLTR1, BRWD1, ZNF621, ZSCAN30, CSPG4P12, SHC4, SLC16A7, RP11-749H20.3, HELB, FBXO22, MORC4, ATP9B,
KIAA1328, FAM227A, ZNF431, PCNX4, LRCH3, ZNF670-ZNF695, XRCC2, FAM241A, ZDHHC15, TFDP2, ZFP14, GPALPP1, HTN3, ZNF264, STK3, ZNF483, PFN1P2, ARID1B, CAPS2, KIAA0825, LRIG2, INTU, RAD51D, OLA1P3, CFAP54,
ZNF280D, ARL17A, STK33, CLN5, METTL8, KCNC4, NRDE2, ZNF37BP, ZNF8, DNAJC10, NEDD4, KYNU, SOD2, ARIH1, FAM228B, KPNA5, MAB21L3, SPP2, ADAMTSL3, RNF115, WDPCP, KAT7, YAF2, S100PBP, ZNF527,
ZNF780B, AP4S1, ALG10B, TMEM45A, PLEKHA5, TMEM182, THAP6, ZNF559, GYG2P1, CPLANE1, ZNF445, FNTA, UNC80, CFLAR, FER, CYB5R5, ASB18, SCAI, CCDC66, ZNF37A, USP33, RP11-453N18.1, VPS13B, RANBP17, KRABD5,
UGGT2, ALPK1, USP49, FSIP2, ATP6V0A2, ZNF765, FOXL2NB, TIGD1, FBXL2, POLK, ZNF714, TCTN1, ZNF891, NEK5, TMC2, TMEM116, FTO, TAS2R4, RGS17, LCLAT1, MTO1, MLANA, ICA1L, RP11-169L17.3, MED28,
DENND2C, KLRD1, ZNF766, THADA, ARSG, LRP2BP, HTN1, RPGRIP1L, RP11-307A17.2, WTIP, RP11-99A14.1, ZNF506, ZNF493, CEP135, CCDC144A, ZNF791, GSG1, SCD5, FBXL20, TTC7B, TUT4, RPS6KA5, ADAM32, SSTR2, AC000367.1,
DLEU1, ZNF101, FBXL4, RP11-10O17.1, CCDC150, RP11-47I22.4, NPAP1, ZNF667, CCDC122, ASTN2, ATXN3, ABRAXAS1, DMAC2L, ZNF713, RP11-111M22.2, BCAS3, SZT2, RP11-455G16.1, ANGEL2, ZNF675, SLC25A16, AAK1, SBF2, PCNX2, AC004813.1,
ZNF26, TRIM13, RP11-386I23.1, GPR82, AL354822.1, EFCAB6, NEGR1, PDZD9, SCAND2P, RSKR, NME7, PGBD4, BBIP1, TSPAN10, CCNYL2, CNOT2, LDHAL6CP, CCDC30, CDKL5, HERC4, SCART1, PCDHA4, ZNF333, ZNF480, ZNF470,
GVQW1, ASPA, NFX1, ACOXL, SRGAP1, SRD5A1, AC073333.1, WHAMMP3, PLEKHA1, SLC13A4, HOOK3, PTCD2, FGF13, REV3L, SMG1, RBM28, METTL21A, HNRNPA1P54, EFCAB3, TOGARAM2, ZNF283, ZNF554, CFAP92, EXOSC6, ZNF383,
NPHP3, PRDM5, GALR1, STXBP4, TCEANC2, KIR3DX1, SFXN2, AC017081.1, AC017081.3, SLC35E3, KLF8, ZNF419, WHAMMP2, TOR1AIP2, AC156455.2, LRRC37A2, SLC60A2, DNAL1, ZNF850, SEC14L6, CTD-2179L22.1, ZNF382, KIAA1958, DNAJB7, TMEM106B,
ADAMTS16, RP11-586D19.1, DZIP3, P2RX5-TAX1BP3, TTC34, ARHGAP22, KCNE4, C4orf36, LYRM7, INSYN2A, ACBD7, MRE11, ZNF121, ZNF169, SLC4A5, ZGRF1, HYPK, CACNG8, ZNF426, RHD, KIN, DNAH6, TRMT9B, GOLGA8R, SPATA6L

Transcription factor: ZBTB37 (zinc finger and BTB domain containing 37)
